GO0022008 neurogenesis
Mus musculus, miEAA, miRWalk GO mature

microRNAs (15):
mmu-let-7b-5p, mmu-miR-124-3p, mmu-miR-149-5p, mmu-miR-15a-5p, mmu-miR-19b-3p, mmu-miR-223-3p, mmu-miR-24-3p, mmu-miR-301b-3p, mmu-miR-30e-5p, mmu-miR-324-3p, mmu-miR-340-5p, mmu-miR-541-5p, mmu-miR-758-3p, mmu-miR-7b-5p, mmu-miR-9-5p
